Disease: schistosomiasis
Species: Xenopus laevis
Database: Alliance of Genome Resources disease annotations
Description: A parasitic helminthiasis infectious disease that involves infection of the intestine, urinary tract, skin, liver and spleen caused by multiple species of the trematode fluke of the genus Schistosoma. The symptoms include fever, chills, nausea, abdominal pain, diarrhea, malaise, myalgia, liver and spleen enlargement, rash and hematuria.
Identifier: DOID:1395
Synonyms: bilharziases; Bilharziasis; Katayama Fever; schistosomiases
Parent terms: is a fasciolopsiasis
Child terms with annotated genes: intestinal schistosomiasis (6); urinary schistosomiasis (4)
Evidence codes: IEA electronic annotation

Associated genes (5):
- krt18.3.L (keratin 18, gene 3 L homeolog): marker via orthology, IEA based on KRT18 (Hsa)
- krt18.L (keratin 18, type I, gene 1 L homeolog): marker via orthology, IEA based on KRT18 (Hsa)
- krt18.S (keratin 18, type I, gene 1 S homeolog): marker via orthology, IEA based on KRT18 (Hsa)
- serpinf1.L (serpin peptidase inhibitor, clade F (alpha-2 antiplasmin, pigment epithelium derived factor), member 1 L homeolog): implicated via orthology, IEA based on SERPINF1 (Hsa)
- krt18.3.S (keratin 18, gene 3 S homeolog): marker via orthology, IEA based on KRT18 (Hsa)

Further genes annotated to more specific terms (10):
- stat6.L (signal transducer and activator of transcription 6 L homeolog)
- pdcd1.L (programmed cell death 1 L homeolog)
- ctla4.L (cytotoxic T-lymphocyte associated protein 4 L homeolog)
- cd86.L (T-lymphocyte activation antigen CD86 L homeolog)
- pdcd1.S (programmed cell death 1 S homeolog)
- stat6.S (signal transducer and activator of transcription 6 S homeolog)
- cd86.S (T-lymphocyte activation antigen CD86 S homeolog)
- ihh.L (indian hedgehog L homeolog)
- ctla4.S (cytotoxic T-lymphocyte associated protein 4 S homeolog)
- ihh.S (indian hedgehog S homeolog)
